Gene list: Asthma chronic
Species: Homo sapiens
Database: Enrichr library DisGeNET
Set type: genes associated with a disease
Resource: https://www.disgenet.org

Genes (20):
ANXA2 CCL26 EGFR IL13 IL4 IL5 LGALS3 MMP9 MUC5AC MUC5B PIN1 RAB5A RAG1 SEMA7A SERPINE1 TGFB2 TGFB3 TIMP1 TLR6 TNC
